# quaternary ammonium group transport

Organism: Danio rerio
Source: Gene Ontology annotations
Aspect: biological process
Evidence codes: IBA biological aspect of ancestor

The directed movement into, out of or within a cell, or between cells, by means of some agent such as a transporter or pore of quaternary ammonium compounds, any compound that can be regarded as derived from ammonium hydroxide or an ammonium salt by replacement of all four hydrogen atoms of the NH4+ ion by organic groups.

Genes annotated directly (1):
- slc22a5 (solute carrier family 22 member 5): involved in, IBA

Further genes annotated to more specific terms (3):
- slc44a4 (solute carrier family 44 member 4)
- slc6a14 (solute carrier family 6 member 14)
- slc7a6 (solute carrier family 7 member 6)

Identifier: GO:0015697
Synonyms: quaternary amine transport; quaternary ammonium compound transport
Parent terms: is a nitrogen compound transport
Child terms with annotated genes: amino-acid betaine transport (3); thiamine pyrophosphate transmembrane transport (1)
